Organism: Mus musculus
Source: MSigDB 2026.2.Mm, Mammalian Phenotype Ontology

Members (6):
Crb2 Eomes Foxh1 Map4k4 Mixl1 Zic3

Gene set: MP_ABNORMAL_ANTERIOR_PRIMITIVE_STREAK_MORPHOLOGY
any structural anomaly of the anterior region of the vertebrate primitive streak which gives rise to the axial and paraxial mesoderm, the definitive endoderm, the primitive groove, and the primitive node
Exact source: MP:0012739
